Organism: Homo sapiens
Source: Enrichr library MAGMA Drugs and Diseases
Set type: genes mapped to variants associated with a trait
Resource: https://github.com/nybell/drugsets/tree/main/DATA/GENESETS

Genes (10):
CBX1, ADRA1D, DRD2, ADRA1B, DRD1, ATXN2, ADRA1A, HTR6, HRH1, HTR2C

Gene list: Clorotepine
